Organism: Homo sapiens
Source: Enrichr library PheWeb 2019
Set type: genes mapped to variants associated with a trait
Resource: http://pheweb.sph.umich.edu/

Genes (28):
- CCDC28A (coiled-coil domain containing 28A)
- CLXN (calaxin)
- CNTNAP2 (contactin associated protein 2)
- CYLC2 (cylicin 2)
- FAM50B (family with sequence similarity 50 member B)
- FRZB (frizzled related protein)
- KCNMA1 (potassium calcium-activated channel subfamily M alpha 1)
- KLF12 (KLF transcription factor 12)
- LRRC4C (leucine rich repeat containing 4C)
- MMP26 (matrix metallopeptidase 26)
- NETO1 (neuropilin and tolloid like 1)
- NFATC1 (nuclear factor of activated T cells 1)
- NGFR (nerve growth factor receptor)
- PLA2G4E (phospholipase A2 group IVE)
- PRKDC (protein kinase, DNA-activated, catalytic subunit)
- PTPRD (protein tyrosine phosphatase receptor type D)
- RFC5 (replication factor C subunit 5)
- SDK1 (sidekick cell adhesion molecule 1)
- SLC24A3 (solute carrier family 24 member 3)
- SMARCA2 (SWI/SNF related BAF chromatin remodeling complex subunit ATPase 2)
- SOX13 (SRY-box transcription factor 13)
- SPANXC (SPANX family member C)
- SPIDR (scaffold protein involved in DNA repair)
- TENM2 (teneurin transmembrane protein 2)
- TLL1 (tolloid like 1)
- UBE2V2 (ubiquitin conjugating enzyme E2 V2)
- VLDLR (very low density lipoprotein receptor)
- WNT5A (Wnt family member 5A)

Set: Cancer within the respiratory system
